establishment of localization in cell (GO:0051649)
Mus musculus, miEAA, GO Annotations indirect mature

microRNAs (281):
mmu-let-7a-5p, mmu-let-7b-5p, mmu-let-7c-5p, mmu-let-7d-5p, mmu-let-7e-5p, mmu-let-7f-5p, mmu-let-7g-5p, mmu-let-7i-5p, mmu-miR-105, mmu-miR-106a-5p, mmu-miR-106b-5p, mmu-miR-10a-5p, mmu-miR-10b-5p, mmu-miR-1187, mmu-miR-1192, mmu-miR-1193-5p, mmu-miR-1194, mmu-miR-1195, mmu-miR-1199-5p, mmu-miR-122-5p, mmu-miR-1224-5p, mmu-miR-124-3p, mmu-miR-125b-5p, mmu-miR-1264-3p, mmu-miR-128-3p,
mmu-miR-129-1-3p, mmu-miR-129-2-3p, mmu-miR-129-5p, mmu-miR-1298-5p, mmu-miR-1306-5p, mmu-miR-130a-3p, mmu-miR-130b-3p, mmu-miR-132-3p, mmu-miR-133a-3p, mmu-miR-134-5p, mmu-miR-136-5p, mmu-miR-139-5p, mmu-miR-143-3p, mmu-miR-144-3p, mmu-miR-145a-5p, mmu-miR-148a-3p, mmu-miR-148b-3p, mmu-miR-149-5p, mmu-miR-150-5p, mmu-miR-152-3p, mmu-miR-153-3p, mmu-miR-155-5p, mmu-miR-15a-5p, mmu-miR-16-5p, mmu-miR-17-5p,
mmu-miR-181a-5p, mmu-miR-181b-5p, mmu-miR-181c-5p, mmu-miR-181d-5p, mmu-miR-1839-5p, mmu-miR-1843b-5p, mmu-miR-185-5p, mmu-miR-1894-3p, mmu-miR-1896, mmu-miR-1897-5p, mmu-miR-1904, mmu-miR-190a-5p, mmu-miR-1930-5p, mmu-miR-1931, mmu-miR-194-5p, mmu-miR-1941-5p, mmu-miR-1943-5p, mmu-miR-1955-3p, mmu-miR-1958, mmu-miR-195a-5p, mmu-miR-1961, mmu-miR-1967, mmu-miR-1971, mmu-miR-1981-5p, mmu-miR-19a-3p,
mmu-miR-19b-3p, mmu-miR-1a-3p, mmu-miR-1b-5p, mmu-miR-200a-3p, mmu-miR-200b-3p, mmu-miR-203-3p, mmu-miR-204-5p, mmu-miR-20a-5p, mmu-miR-20b-5p, mmu-miR-210-3p, mmu-miR-212-3p, mmu-miR-216b-5p, mmu-miR-22-3p, mmu-miR-223-3p, mmu-miR-23a-3p, mmu-miR-24-3p, mmu-miR-26a-5p, mmu-miR-27a-3p, mmu-miR-28b, mmu-miR-28c, mmu-miR-290a-5p, mmu-miR-291a-3p, mmu-miR-291a-5p, mmu-miR-291b-5p, mmu-miR-292a-5p,
mmu-miR-294-3p, mmu-miR-295-3p, mmu-miR-297a-5p, mmu-miR-297b-3p, mmu-miR-297b-5p, mmu-miR-297c-5p, mmu-miR-298-5p, mmu-miR-29b-3p, mmu-miR-301a-3p, mmu-miR-301b-3p, mmu-miR-302a-3p, mmu-miR-302b-3p, mmu-miR-302d-3p, mmu-miR-3057-5p, mmu-miR-3058-5p, mmu-miR-3064-3p, mmu-miR-3064-5p, mmu-miR-3065-5p, mmu-miR-3066-5p, mmu-miR-3073a-3p, mmu-miR-3078-5p, mmu-miR-3082-5p, mmu-miR-3083-5p, mmu-miR-3085-3p, mmu-miR-3087-3p,
mmu-miR-3089-5p, mmu-miR-3090-3p, mmu-miR-3094-5p, mmu-miR-3097-3p, mmu-miR-3098-3p, mmu-miR-30a-5p, mmu-miR-30b-5p, mmu-miR-30c-5p, mmu-miR-30d-5p, mmu-miR-30e-5p, mmu-miR-3102-3p, mmu-miR-3105-3p, mmu-miR-3105-5p, mmu-miR-3106-5p, mmu-miR-3108-5p, mmu-miR-3110-3p, mmu-miR-3110-5p, mmu-miR-320-3p, mmu-miR-324-3p, mmu-miR-329-3p, mmu-miR-33-3p, mmu-miR-33-5p, mmu-miR-330-5p, mmu-miR-335-3p, mmu-miR-339-5p,
mmu-miR-340-3p, mmu-miR-340-5p, mmu-miR-342-3p, mmu-miR-342-5p, mmu-miR-343, mmu-miR-344d-3p, mmu-miR-344e-3p, mmu-miR-345-3p, mmu-miR-3470a, mmu-miR-3470b, mmu-miR-3471, mmu-miR-3472, mmu-miR-3473a, mmu-miR-3473b, mmu-miR-3473c, mmu-miR-34a-5p, mmu-miR-34b-5p, mmu-miR-34c-5p, mmu-miR-361-5p, mmu-miR-362-3p, mmu-miR-362-5p, mmu-miR-369-3p, mmu-miR-374b-5p, mmu-miR-376c-3p, mmu-miR-377-3p,
mmu-miR-379-5p, mmu-miR-380-5p, mmu-miR-381-3p, mmu-miR-382-5p, mmu-miR-384-5p, mmu-miR-3966, mmu-miR-3969, mmu-miR-410-3p, mmu-miR-421-5p, mmu-miR-425-5p, mmu-miR-429-3p, mmu-miR-434-3p, mmu-miR-448-3p, mmu-miR-449a-5p, mmu-miR-450b-5p, mmu-miR-466a-3p, mmu-miR-466a-5p, mmu-miR-466b-3p, mmu-miR-466b-5p, mmu-miR-466c-3p, mmu-miR-466c-5p, mmu-miR-466d-3p, mmu-miR-466d-5p, mmu-miR-466e-3p, mmu-miR-466e-5p,
mmu-miR-466f-3p, mmu-miR-466i-3p, mmu-miR-466i-5p, mmu-miR-466k, mmu-miR-466l-3p, mmu-miR-466l-5p, mmu-miR-466m-3p, mmu-miR-466n-3p, mmu-miR-466n-5p, mmu-miR-466o-3p, mmu-miR-466o-5p, mmu-miR-466p-3p, mmu-miR-466p-5p, mmu-miR-466q, mmu-miR-467a-5p, mmu-miR-467f, mmu-miR-467g, mmu-miR-488-5p, mmu-miR-495-3p, mmu-miR-497a-5p, mmu-miR-503-5p, mmu-miR-504-5p, mmu-miR-509-5p, mmu-miR-5101, mmu-miR-5125,
mmu-miR-5126, mmu-miR-5127, mmu-miR-5133, mmu-miR-5135, mmu-miR-532-3p, mmu-miR-539-3p, mmu-miR-539-5p, mmu-miR-541-5p, mmu-miR-543-3p, mmu-miR-544-3p, mmu-miR-544-5p, mmu-miR-546, mmu-miR-582-3p, mmu-miR-582-5p, mmu-miR-592-5p, mmu-miR-653-5p, mmu-miR-664-3p, mmu-miR-665-3p, mmu-miR-669b-5p, mmu-miR-669c-3p, mmu-miR-669f-3p, mmu-miR-669h-3p, mmu-miR-669i, mmu-miR-669j, mmu-miR-669k-3p,
mmu-miR-669m-3p, mmu-miR-672-3p, mmu-miR-679-3p, mmu-miR-687, mmu-miR-692, mmu-miR-693-5p, mmu-miR-694, mmu-miR-7018-3p, mmu-miR-7023-3p, mmu-miR-706, mmu-miR-7068-3p, mmu-miR-709, mmu-miR-712-5p, mmu-miR-713, mmu-miR-717, mmu-miR-741-3p, mmu-miR-742-3p, mmu-miR-743a-3p, mmu-miR-743b-3p, mmu-miR-758-3p, mmu-miR-759, mmu-miR-760-3p, mmu-miR-764-3p, mmu-miR-764-5p, mmu-miR-7b-5p,
mmu-miR-804, mmu-miR-882, mmu-miR-883b-5p, mmu-miR-9-5p, mmu-miR-93-5p, mmu-miR-98-5p
